# Ectoderm cells, Blood

Organism: Mus musculus
Source: singleCellBase
Tissue: Blood

Markers, PMID 29311656 (3):
Pax6, Pou3f1, Sox1

Markers, PMID 29311656 (2):
- Mir124-2hg (Mir124-2 host gene (non-protein coding))
- Cbln1os (cerebellin 1 precursor protein opposite strand)

Papers: Defining murine organogenesis at single-cell resolution reveals a role for the leukotriene pathway in regulating blood progenitor formation
